# Vulvar Vestibulitis

Organism: Rattus norvegicus
Source: Rat Genome Database disease ontology annotations
Evidence codes: ISO sequence orthology

Inflammation of the vulvar vestibular region at the entrance of the VAGINA, generally involving surface mucosa and submucosal vestibular glands. It is characterized by ERYTHEMA and chronic recurrent pain in this area.

Genes annotated directly (2):
- Il1b (interleukin 1 beta): ISO PMID:9015038
- Tnf (tumor necrosis factor): ISO PMID:9015038

Identifier: DOID:9006388
Synonyms: Vulvar Dysesthesia Localized in the Vestibule; Vulvar Vestibulitis Syndrome
Parent terms: is a vulvitis
